PRMT3 (protein arginine methyltransferase 3)
Homo sapiens, ChEA3 tissue library, lung

Content: genes co-expressed with the factor in samples of this tissue

Co-expressed genes (300):
MRPL19, SAAL1, CYCS, EIF3M, CHAC2, UMPS, RAN, NAE1, MRPL3, NME1, C1QBP, RPF2, FARSB, ABCE1, UTP18, TIPIN, ORC5, NPM1, MRPL58, BZW2, MRPL35, DCAF13, VRK1, PSMD14, EIF2S1,
CCNB2, BCCIP, MRPS9, UTP14A, TRIP13, FIGNL1, NIFK, UTP15, SSBP1, DCUN1D5, PNO1, ESF1, NUDCD1, PPIL1, SKA3, KIF18A, AGPAT5, PDCD5, CENPN, CSTF2, MKKS, AIFM1, PAK1IP1, RAD54B, AATF,
MRPL13, GGCT, SLC25A13, MRPS35, DNAJC2, NUP62CL, POLE2, NUP37, PSMD12, CCT4, RPE, EBNA1BP2, NUP35, RSL1D1, MTCH2, AIMP2, TOMM5, SLC25A5, GGH, TIMCC, TRMT5, RFC4, COIL, CCNB1, PWP1,
NAA20, PHB1, LTV1, SLIRP, SHCBP1, PUM3, COQ3, GLRX3, EEF1E1, RUVBL2, MRPL15, RFC3, KIF23, DDIAS, CKS2, NOP16, H2AZ1, MRPL21, DNAJC9, PRDX3, PTRH2, LRR1, NOL10, NAA15, NIF3L1,
EIF2S2, TSR1, MRPL11, TMEM177, CCT5, DLGAP5, ERCC6L, SLC35F2, HAT1, CBX3, PSPH, CDKN3, NHP2, GEMIN5, PSMG1, RPP40, CENPK, NUDT1, ERI1, CENPI, CSE1L, SNRPB, ACP1, SNW1, SNRPC,
ECT2, PCNA, HAUS1, EIF6, RFC2, RPAP3, PDHA1, PSMA1, EXO1, RPL26L1, WDR43, UQCRFS1, KPNA2, PSMD11, DTYMK, SPDL1, PSMB5, SNX5, KIF20B, HAUS6, CCT6A, GNPNAT1, POLR1F, NOL11, FASTKD1,
GTPBP4, NDC1, HMMR, PSMC6, FASTKD3, HSPA14, C11orf98, MRPS7, MRPS12, ECE2, CDK1, METTL5, POLR3G, TTK, PBK, DCTPP1, HAUS7, GCSHP5, TFAM, CEBPZ, NCAPG, TXNDC9, WDR12, PSMA5, MRPL51,
WDHD1, AKR1E2, SDHAF3, PRELID3B, ANAPC1, TRMT6, TIMM8A, ATP5MC1, CEP55, POLR1B, MTIF2, GMNN, TIMM23, THOC3, MRPL37, MRM3, YAE1, COX11, PSMA3, MCM10, SNRNP25, DNA2, TAF9, UBE2T, SRPK1,
SSB, MAD2L1, RPA3, NEIL3, RBMX2, PSMA2, INTS13, PTTG1, PRIM1, DBF4, HEATR1, TMX1, PPIA, BOLA3, ERCC8, NCBP1, ABCF2, ARMCX5, PSMC4, NDUFAB1, ACTL6A, STEAP1B, TOM1L1, MELK, TRAP1,
MRPS24, XRCC4, EFTUD2, RP11-111K18.1, PINX1, HSPE1, PARPBP, TUBG1, MRPS34, MTERF3, DEPDC1, MRPS26, TAF1B, MPHOSPH6, PSMA4, CLPB, CCNE1, PSMA7, GINS1, LDHB, PSMB3, NDUFAF2, UCHL5, PSMC1, CLNS1A,
URB2, PEX3, COA4, DENR, ZWINT, UCHL3, DARS2, RNASEH2A, CDC23, MORF4L2, FANCI, COPS3, MRM2, PPAT, GRPEL1, KIF11, APOO, CENPO, FASTKD2, CCDC15, CCDC34, DDX56, CCT2, TPX2, POLD2,
MRPL45, ATIC, NLN, ANLN, CYC1, ATPSCKMT, MRPL39, POLR3F, DDX21, MRPS10, LSM5, PSMC2, TRMT61B, CCT8, INTS2, MTFR2, UTP4, TICRR, GFM2, MRPL50, VRK2, NUP88, ARHGAP11A, ALG8, EXOSC2
